Organism: Bos taurus
Source: Gene Ontology annotations
Aspect: molecular function
Evidence codes: IEA electronic annotation

Genes annotated directly (1):
- KAT2A (lysine acetyltransferase 2A): enables, IEA

GO term: histone succinyltransferase activity
Catalysis of the reaction: succinyl-CoA + histone = CoA + succinyl-histone.
Identifier: GO:0106078
Parent terms: is a peptide N-succinyltransferase activity; is a histone modifying activity
